CNS-1237
Homo sapiens, Probes & Drugs

Targets (8):
- GRIN2A (glutamate ionotropic receptor NMDA type subunit 2A): biochemical pActivity 5.6
- GRIN2C (glutamate ionotropic receptor NMDA type subunit 2C): biochemical pActivity 5.6
- GRIN2B (glutamate ionotropic receptor NMDA type subunit 2B): biochemical pActivity 5.6
- SCN2A (sodium voltage-gated channel alpha subunit 2): biochemical pActivity 5.79; cellular pActivity 5.88
- GRIN1 (glutamate ionotropic receptor NMDA type subunit 1): biochemical pActivity 5.6
- GRIN2D (glutamate ionotropic receptor NMDA type subunit 2D): biochemical pActivity 5.6
- GRIN3A (glutamate ionotropic receptor NMDA type subunit 3A): biochemical pActivity 5.6
- GRIN3B (glutamate ionotropic receptor NMDA type subunit 3B): biochemical pActivity 5.6
